Organism: Xenopus tropicalis
Source: Alliance of Genome Resources disease annotations
Evidence codes: IEA electronic annotation

Associated genes (47):
- faslg (Fas ligand): marker via orthology, IEA based on FASLG (Hsa)
- vegfa (vascular endothelial growth factor A): marker via orthology, IEA based on VEGFA (Hsa)
- tp63 (tumor protein p63): marker via orthology, IEA based on TP63 (Hsa)
- tp73 (tumor protein p73): marker via orthology, IEA based on TP73 (Hsa)
- ctnna1 (catenin alpha 1): marker via orthology, IEA based on CTNNA1 (Hsa)
- ccng1 (cyclin G1): marker via orthology, IEA based on CCNG1 (Hsa)
- hdac2 (histone deacetylase 2): marker via orthology, IEA based on HDAC2 (Hsa)
- vegfb (vascular endothelial growth factor B): marker via orthology, IEA based on VEGFA (Hsa)
- mhc2-dab (major histocompatibility complex, class II, DA beta): implicated via orthology, IEA based on HLA-DRB1 (Hsa)
- hdac6 (histone deacetylase 6): marker via orthology, IEA based on HDAC6 (Hsa)
- mgp (matrix Gla protein): marker via orthology, IEA based on MGP (Hsa)
- rela (RELA proto-oncogene, NF-kB subunit): marker via orthology, IEA based on RELA (Hsa)
- cdkn1b (cyclin-dependent kinase inhibitor 1B (p27, Kip1)): marker via orthology, IEA based on CDKN1B (Hsa)
- cdh1 (cadherin 1, type 1): implicated via orthology, IEA based on CDH1 (Hsa)
- il1b (interleukin 1 beta): implicated via orthology, IEA based on IL1B (Hsa)
- phb1 (prohibitin 1): marker via orthology, IEA based on PHB1 (Hsa)
- msh2 (mutS homolog 2): marker via orthology, IEA based on MSH2 (Hsa)
- brca1 (breast cancer 1): implicated via orthology, IEA based on BRCA1 (Hsa)
- skp2 (S-phase kinase-associated protein 2, E3 ubiquitin protein ligase): marker via orthology, IEA based on SKP2 (Hsa)
- tert (telomerase reverse transcriptase): marker via orthology, IEA based on TERT (Hsa)
- pten (phosphatase and tensin homolog): marker via orthology, IEA based on PTEN (Hsa)
- stat3.2 (signal transducer and activator of transcription 3, gene 2): marker via orthology, IEA based on STAT3 (Hsa)
- rb1 (retinoblastoma 1): marker via orthology, IEA based on RB1 (Hsa)
- tlr9 (toll like receptor 9): marker via orthology, IEA based on TLR9 (Hsa)
- bcl2 (B-cell CLL/lymphoma 2): marker via orthology, IEA based on BCL2 (Hsa)
- pdcd1 (programmed cell death 1): marker via orthology, IEA based on PDCD1 (Hsa)
- stat3 (signal transducer and activator of transcription 3 gene 1): marker via orthology, IEA based on STAT3 (Hsa)
- top2a (DNA topoisomerase II alpha): marker via orthology, IEA based on TOP2A (Hsa)
- mlh1 (mutL homolog 1): marker via orthology, IEA based on MLH1 (Hsa)
- cdkn1a (cyclin-dependent kinase inhibitor 1A): marker via orthology, IEA based on CDKN1A (Hsa)
- ccnd1 (cyclin D1): marker via orthology, IEA based on CCND1 (Hsa)
- thrb (thyroid hormone receptor, beta): implicated via orthology, IEA based on THRB (Hsa)
- hdac1 (histone deacetylase 1): marker via orthology, IEA based on HDAC1 (Hsa)
- dlg1 (discs, large homolog 1): marker via orthology, IEA based on DLG1 (Hsa)
- cdk4 (cyclin-dependent kinase 4): marker via orthology, IEA based on CDK4 (Hsa)
- adam9 (ADAM metallopeptidase domain 9): marker via orthology, IEA based on ADAM9 (Hsa)
- cadm1 (cell adhesion molecule 1): marker via orthology, IEA based on CADM1 (Hsa)
- ptgs2 (prostaglandin-endoperoxide synthase 2): marker via orthology, IEA based on PTGS2 (Hsa)
- cdh3 (cadherin 3): implicated via orthology, IEA based on CDH1 (Hsa)
- csf1r (colony stimulating factor 1 receptor): marker via orthology, IEA based on CSF1R (Hsa)
- srsf1 (serine/arginine-rich splicing factor 1): marker via orthology, IEA based on SRSF1 (Hsa)
- mmp2 (matrix metallopeptidase 2): marker via orthology, IEA based on MMP2 (Hsa)
- xiap (X-linked inhibitor of apoptosis): marker via orthology, IEA based on XIAP (Hsa)
- LOC105946938 (interleukin-1 beta-like): implicated via orthology, IEA based on IL1B (Hsa)
- ccne1 (cyclin E1): marker via orthology, IEA based on CCNE1 (Hsa)
- cdkn2b (cyclin-dependent kinase inhibitor 2B): implicated via orthology, IEA based on CDKN2A (Hsa) | marker via orthology, IEA based on CDKN2A (Hsa); IEA based on CDKN2A (Hsa), CDKN2B (Hsa)
- cd274 (CD274 molecule): marker via orthology, IEA based on CD274 (Hsa)

Disease: cervix uteri carcinoma in situ
An uterus carcinoma in situ that is located in the uterine cervix.
Identifier: DOID:8991
Synonyms: carcinoma in situ of cervix; carcinoma in situ of uterine cervix; carcinoma of cervix stage 0; cervical intraepithelial neoplasia; Cervical Intraepithelial Neoplasia, Grade III; cervical intraepithelial neoplasia grade III with severe dysplasia
Parent terms: is a Uterine Cervical Neoplasms; is a uterus carcinoma in situ
